Organism: Homo sapiens
Source: miEAA, miRPathDB Reactome mature

microRNAs (1):
- hsa-miR-125b-5p

microRNA set: Biosynthesis of E-series 18(S)-resolvins
